microRNA set: Sphingolipid pathway
Species: Homo sapiens
Database: miEAA, miRPathDB WikiPathways mature

microRNAs (17):
- hsa-miR-125b-5p
- hsa-miR-1302
- hsa-miR-133a-3p
- hsa-miR-143-3p
- hsa-miR-206
- hsa-miR-4298
- hsa-miR-4319
- hsa-miR-4732-3p
- hsa-miR-5581-3p
- hsa-miR-630
- hsa-miR-659-3p
- hsa-miR-660-5p
- hsa-miR-6741-5p
- hsa-miR-6750-5p
- hsa-miR-6822-5p
- hsa-miR-7161-3p
- hsa-miR-92a-1-5p
